GO term: miRNA-mediated gene silencing by mRNA destabilization
Species: Drosophila melanogaster
Database: Gene Ontology annotations
Description: An RNA interference pathway in which microRNAs (miRNAs) direct the cleavage of target mRNAs. Once incorporated into a RNA-induced silencing complex (RISC), a miRNA base pairing with near-perfect complementarity to the target mRNA will typically direct targeted endonucleolytic cleavage of the mRNA. Many plant miRNAs downregulate gene expression through this mechanism.
Identifier: GO:0035279
Synonyms: gene silencing by miRNA, mRNA cleavage; miRNA-mediated gene silencing, mRNA cleavage; mRNA cleavage involved in gene silencing by microRNA; mRNA cleavage involved in gene silencing by miRNA; mRNA destabilization-mediated gene silencing by miRNA
Parent terms: is a miRNA-mediated post-transcriptional gene silencing; is a mRNA destabilization
Aspect: biological process
Evidence codes: IDA direct assay; IMP mutant phenotype

Genes annotated directly (30):
- mir-1011 (mir-1011 stem loop): involved in, IMP PMID:41411219
- mir-12 (mir-12 stem loop): involved in, IDA (has input Liprin-gamma; has input CG10011) PMID:18345015; IDA (has input CG5281; has input Muc91C; has input CG10011) PMID:19029310; IDA (has input CG5281) PMID:23863838
- mir-9a (mir-9a stem loop): involved in, IDA (has input Ube4A) PMID:34078905; IMP (has input rho) PMID:35143618
- mir-2b-1 (mir-2b-1 stem loop): involved in, IMP PMID:38869942
- mir-bft (bereft): involved in, IMP PMID:41411219
- mir-let7 (let-7): involved in, IMP PMID:17671087; IDA (has input Imp; part of negative regulation of receptor signaling pathway via JAK-STAT) PMID:22660319; IDA (has input chinmo) PMID:22814608; IMP PMID:27508495
- mir-11 (mir-11 stem loop): involved in, IDA (has input rpr; has input hid; has input mats; has input aop; has input Pink1) PMID:21856777
- mir-124 (mir-124 stem loop): involved in, IMP PMID:38512963
- mir-9b (mir-9b stem loop): involved in, IDA (has input nerfin-1; has input Liprin-gamma) PMID:18345015; IDA (has input Vha68-1) PMID:22499947; IDA (has input nerfin-1) PMID:23463101; IDA PMID:26930655
- mir-279 (mir-279 stem loop): involved in, IDA (has input nerfin-1; part of negative regulation of neuron differentiation) PMID:18309086; IDA (has input nerfin-1) PMID:18345015; IDA (has input nerfin-1; part of negative regulation of neuroblast proliferation; has input esg; part of negative regulation of neuroblast proliferation) PMID:22049409; IDA (has input Vha68-1) PMID:22499947; 2 more
- mir-210 (mir-210 stem loop): involved in, IDA (has input AcCoAS; part of photoreceptor cell maintenance) PMID:32913227
- mir-31a (mir-31a stem loop): involved in, IDA (has input wls) PMID:33007980
- mir-125 (mir-125 stem loop): involved in, IDA (has input chinmo) PMID:22814608; IMP PMID:27508495
- mir-263b (mir-263b stem loop): involved in, IMP PMID:39777023
- mir-980 (mir-980 stem loop): involved in, IDA (part of negative regulation of cytoplasmic stress granule assembly) PMID:29358748
- mir-252 (mir-252 stem loop): involved in, IMP PMID:36847222
- mir-5 (mir-5 stem loop): involved in, IDA (has input Cul4) PMID:22095085
- mir-965 (mir-965 stem loop): involved in, IDA (has input wg; part of histoblast morphogenesis; has input stg; part of histoblast morphogenesis) PMID:26226636
- mir-317 (mir-317 stem loop): involved in, IMP (has input PGRP-LC; part of negative regulation of peptidoglycan recognition protein signaling pathway) PMID:36155909
- mir-276a (mir-276a stem loop): involved in, IDA (has input tim; part of regulation of circadian rhythm) PMID:27162360
- mir-8 (mir-8 stem loop): involved in, IDA (has input Gug; part of regulation of imaginal disc-derived leg joint morphogenesis) PMID:17923093; IDA (has input ush; part of positive regulation of multicellular organism growth; part of positive regulation of insulin receptor signaling pathway; has input Lap1; has input caly) PMID:20005803; IDA (has input Tl; part of negative regulation of Toll signaling pathway; has input dl; part of negative regulation of Toll signaling pathway; has input ush) PMID:24694685; IDA (has input ena; part of positive regulation of synaptic assembly at neuromuscular junction) PMID:24718988; 2 more
- mir-969 (mir-969 stem loop): involved in, IDA (has input kay; part of positive regulation of locomotion) PMID:32397794
- mir-277 (mir-277 stem loop): involved in, IDA (has input imd; part of negative regulation of peptidoglycan recognition protein signaling pathway; has input Tab2; part of negative regulation of peptidoglycan recognition protein signaling pathway) PMID:32810129
- AGO1 (Argonaute-1): involved in, IMP PMID:15231716; IDA PMID:16287716; IDA PMID:19451544; IDA PMID:25280104
- mir-1 (mir-1 stem loop): involved in, IDA (has input par-6) PMID:18345015; IDA (has input Pu; has input par-6) PMID:19029310; IDA (has input kay; part of establishment or maintenance of cell polarity; has input pk; has input Hrb98DE) PMID:21497762
- mir-137 (mir-137 stem loop): involved in, IDA PMID:40554764
- mir-ban (bantam): involved in, IDA (has input Clk; part of regulation of circadian rhythm) PMID:19696147; IDA (has input hid) PMID:22499947
- mir-283 (mir-283 stem loop): involved in, IMP PMID:41411219
- mir-92a (mir-92a stem loop): involved in, IDA (has input ttk; has input CG12024) PMID:19029310; IDA (has input sha; part of cuticle pattern formation) PMID:23453955; IDA (has input Khc-73; part of regulation of olfactory learning) PMID:32737186
- mir-964 (mir-964 stem loop): involved in, IDA (has input Drs; part of negative regulation of antifungal peptide production) PMID:28823799
